alternative mRNA splicing, via spliceosome
Homo sapiens, Harmonizome dataset GO Biological Process Annotations 2023

The process of generating multiple mRNA molecules from a given set of exons by differential use of exons from the primary transcript(s) to form multiple mature mRNAs that vary in their exon composition. (Gene Ontology, GO_0000380)

Link: http://amigo.geneontology.org/amigo/term/GO_0000380
Set type: biological process
Association: gene-biological process associations from curated gene annotations
Measurement: association by literature curation

Genes (17):
- SRSF1 (serine and arginine rich splicing factor 1)
- DDX5 (DEAD-box helicase 5)
- SCNM1 (sodium channel modifier 1)
- HNRNPM (heterogeneous nuclear ribonucleoprotein M)
- CELF4 (CUGBP Elav-like family member 4)
- NCBP1 (nuclear cap binding protein subunit 1)
- RSRC1 (arginine and serine rich coiled-coil 1)
- SFPQ (splicing factor proline and glutamine rich)
- SLU7 (spliceosome associated SLU7)
- SRSF6 (serine and arginine rich splicing factor 6)
- PQBP1 (polyglutamine binding protein 1)
- DHX9 (DExH-box helicase 9)
- NCBP2 (nuclear cap binding protein subunit 2)
- CDK13 (cyclin dependent kinase 13)
- DDX17 (DEAD-box helicase 17)
- PUF60 (poly(U) binding splicing factor 60)
- RBM17 (RNA binding motif protein 17)
